Organism: Danio rerio
Source: Alliance of Genome Resources disease annotations
Evidence codes: IEA electronic annotation

Associated genes (1):
- mlip (muscular LMNA-interacting protein): implicated via orthology, IEA based on MLIP (Hsa)

Disease: myopathy with myalgia, increased serum creatine kinase, and with or without episodic rhabdomyolysis 1
A muscular disease characterized by the onset of muscle cramping and stiffness on exertion in infancy or early childhood, although later (even adult) onset has also been reported that has material basis in homozygous or compound heterozygous mutation in the MLIP gene on chromosome 6p12.
Identifier: DOID:0061183
Synonyms: MMCKR1
Parent terms: is a autosomal recessive disease; is a Myopathy with myalgia, increased serum creatine kinase, and with or without episodic rhabdomyolysis
